# Neural progenitor cell, Brain

Organism: Homo sapiens
Source: CellMarker 2.0
Tissue: Brain
Condition: normal

Marker genes (23):
- UBE2C (ubiquitin conjugating enzyme E2 C): experiment (PMID 32632204)
- SOX2 (SRY-box transcription factor 2): experiment (PMID 34259569)
- NESTIN: experiment (PMID 30581079, 33885362)
- ADGRG1 (adhesion G protein-coupled receptor G1): reported as GPR56; experiment (PMID 19525879)
- MAP2 (microtubule associated protein 2): experiment (PMID 33885362)
- KSCNS3: experiment (PMID 25514637)
- MSI1 (musashi RNA binding protein 1): experiment (PMID 35077669)
- PAX6 (paired box 6): experiment (PMID 30581079)
- SLITRK6 (SLIT and NTRK like family member 6): experiment (PMID 25514637)
- GFAPdelta: experiment (PMID 24604282)
- PSA-NCAM: experiment (PMID 21275797)
- DCX (doublecortin): experiment (PMID 21275797)
- TUC4: experiment (PMID 21275797)
- SOX1 (SRY-box transcription factor 1): experiment (PMID 30581079, 33885362)
- OLIG2 (oligodendrocyte transcription factor 2): experiment (PMID 33885362)
- MKI67 (marker of proliferation Ki-67): experiment (PMID 32632204)
- TOP2A (DNA topoisomerase II alpha): experiment (PMID 32632204)
- Nestin: experiment (PMID 25843934, 34259569)
- NGFR (nerve growth factor receptor): reported as CD271; experiment (PMID 24604282, 25514637)
- NEUROD1 (neuronal differentiation 1): experiment (PMID 21275797)
- CENPF (centromere protein F): experiment (PMID 32632204)
- GFAP (glial fibrillary acidic protein): experiment (PMID 33885362)
- HES5 (hes family bHLH transcription factor 5): experiment (PMID 30581079)

Papers: GPR56 is highly expressed in neural stem cells but downregulated during differentiation. Neuroreport 2009 (PMID 19525879) | Neurogenesis in adult human brain after traumatic brain injury. Journal of neurotrauma 2011 (PMID 21275797) | Isolation of neural progenitor cells from the human adult subventricular zone based on expression of the cell surface marker CD271. Stem cells translational medicine 2014 (PMID 24604282) | Transcriptional profiling of adult neural stem-like cells from the human brain. PloS one 2014 (PMID 25514637) | Nestin overexpression promotes the embryonic development of heart and brain through the regulation of cell proliferation. Brain research 2015 (PMID 25843934) | Identification of Embryonic Neural Plate Border Stem Cells and Their Generation by Direct Reprogramming from Adult Human Blood Cells. Cell stem cell 2019 (PMID 30581079) | Loss of function of the mitochondrial peptidase PITRM1 induces proteotoxic stress and Alzheimer's disease-like pathology in human cerebral organoids. Molecular psychiatry 2020 (PMID 32632204) | STAB: a spatio-temporal cell atlas of the human brain. Nucleic acids research 2020 (PMID 32976581)
